Organism: Xenopus laevis
Source: Gene Ontology annotations
Aspect: biological process
Evidence codes: IMP mutant phenotype

Genes annotated directly (1):
- ventx1.L (VENT homeobox 1 gene 1 L homeolog): acts upstream of or within, IMP PMID:10191050

GO term: negative regulation of erythrocyte differentiation
Any process that stops, prevents, or reduces the frequency, rate or extent of erythrocyte differentiation.
Identifier: GO:0045647
Synonyms: down regulation of erythrocyte differentiation; down-regulation of erythrocyte differentiation; downregulation of erythrocyte differentiation; negative regulation of RBC differentiation; negative regulation of red blood cell differentiation
Parent terms: is a negative regulation of myeloid cell differentiation; is a regulation of erythrocyte differentiation
Regulates: negatively regulates erythrocyte differentiation
